Kidney-L1-Immune
Homo sapiens, Enrichr library Azimuth 2023

Set type: marker genes of a cell type
Resource: https://azimuth.hubmapconsortium.org/

Genes (9):
AOAH, ATP8B4, DOCK2, F13A1, FYB1, INPP5D, MRC1, PTPRC, SMAP2
